Organism: Homo sapiens
Source: PanglaoDB
Organ: GI tract
Germ layer: Endoderm

Canonical markers (14):
- PHGR1 (proline, histidine and glycine rich 1)
- TFF3 (trefoil factor 3)
- AGR2 (anterior gradient 2, protein disulphide isomerase family member)
- MUC13 (mucin 13, cell surface associated)
- GUCA2A (guanylate cyclase activator 2A)
- ATOH1 (atonal bHLH transcription factor 1)
- MANF (mesencephalic astrocyte derived neurotrophic factor)
- SPINK4 (serine peptidase inhibitor Kazal type 4)
- SPDEF (SAM pointed domain containing ETS transcription factor)
- MUC5AC (mucin 5AC, oligomeric mucus/gel-forming)
- MUC5B (mucin 5B, oligomeric mucus/gel-forming)
- MUC2 (mucin 2, oligomeric mucus/gel-forming)
- ITLN1 (intelectin 1)
- MUC4 (mucin 4, cell surface associated)

Other markers (21):
- AQP3 (aquaporin 3 (Gill blood group))
- BACE2 (beta-secretase 2)
- CDON (cell adhesion associated, oncogene regulated)
- CDX2 (caudal type homeobox 2)
- CLCA1 (chloride channel accessory 1)
- CREB3L1 (cAMP responsive element binding protein 3 like 1)
- FCGBP (Fc gamma binding protein)
- GALNT12 (polypeptide N-acetylgalactosaminyltransferase 12)
- KLK1 (kallikrein 1)
- KRT20 (keratin 20)
- KRT7 (keratin 7)
- LRRC26 (leucine rich repeat containing 26)
- NLRP6 (NLR family pyrin domain containing 6)
- OTOGL (otogelin like)
- PDIA5 (protein disulfide isomerase family A member 5)
- PLA2G10 (phospholipase A2 group X)
- REP15 (RAB15 effector protein)
- SLC9A8 (solute carrier family 9 member A8)
- TMEM207 (transmembrane protein 207)
- TPSG1 (tryptase gamma 1)
- ZG16 (zymogen granule protein 16)

Cell type: Goblet cells
